GO term: water transport
Species: Drosophila melanogaster
Database: Gene Ontology annotations
Description: The directed movement of water (H2O) into, out of or within a cell, or between cells, by means of some agent such as a transporter or pore.
Identifier: GO:0006833
Parent terms: is a fluid transport
Child terms with annotated genes: renal water transport (1); transepithelial water transport (1)
Aspect: biological process
Evidence codes: IBA biological aspect of ancestor; IDA direct assay; IEA electronic annotation; IMP mutant phenotype

Genes annotated directly (3):
- AQP (aquaporin): involved in, IEA
- Drip (drip): involved in, IDA PMID:15800049; IMP PMID:31907321; IBA; IEA
- Prip (prip): involved in, IMP PMID:31907321; IBA

Genes annotated directly: involved in, IBA (4):
- Eglp1 (Entomoglyceroporin 1)
- Eglp2 (Entomoglyceroporin 2)
- Eglp3 (Entomoglyceroporin 3)
- Eglp4 (Entomoglyceroporin 4)

Further genes annotated to more specific terms (1):
ClC-a
